Set: PMC6656767-41598 2019 47189 MOESM2 ESM.xlsx-DOWN-Unnamed 13
Species: Homo sapiens
Database: Enrichr library Rummagene signatures
Study: PMC6656767
Set type: gene sets mined from supplementary tables of open-access papers
Resource: https://rummagene.com/

Labelled down (329):
UXS1, ABHD2, NFIC, HDAC5, TTC39C, AKAP17BP, ABCC10, HNRNPH1, MLLT6, CNOT6L, DCAF8, RPL8, YEATS2, REXO4, PWP2, ZNF532, ASAP1, NEK9, RXRA, FGGY, RPS9, TNPO2, AKNAD1, DYNC1LI2, PITPNA,
LRBA, UBP1, SETBP1, UCHL1, TCOF1, EIF2S3B, LRIG1, SLTM, TMF1, TULP4, FKBP8, HNRNPCL2, CLK3, ATXN7, P4HB, ATXN1, UBR5, SMG5, MYH9, MAPKAP1, SLC45A4, TRA2B, MCTP2, AGO2, RBM39,
RCSD1, MAPKAPK3, STRBP, EIF4B, FARSA, EEF2, INCENP, PFKP, JUN, PUM1, PRKDC, ARPIN, NEK6, GPT2, VPS33A, EPB41L5, BCL2L2, CCT3, GLG1, GNG5, MMP16, SAMD8, SAFB, UMAD1, ARHGAP10,
PGD, G3BP1, POLR3H, MOCOS, DTNA, SQSTM1, LYST, CIRBP, ZNF827, ZNF423, NPRL3, PRKCSH, GOLM1, PARN, SLC31A1, SMARCA5, AK2, CDK8, BICD2, GNB1, RANGAP1, ARFGEF3, MTDH, USP22, ZFR,
COPG1, BARD1, EIF3B, ITPK1, GOLGA3, VPS35L, RACK1, ACTN4, ANK3, PPA1, E2F2, DDIT4, PRKACB, PSMD13, KRT5, EIF2S3, TPTEP2-CSNK1E, PLEC, SLC25A25, FARP2, AHCY, CTBP2, PEX26, TNK2, AKAP17A,
IDH3B, ARL6IP4, PLXDC2, FOCAD, ZNF341, EWSR1, CBFA2T2, APP, RNPS1, ZMIZ1, MIMS2, TMEM135, ERGIC1, KLHL25, RPL17, TANC1, SLC3A2, WNK1, WDR59, MLLT1, CPT1A, SLC22A3, RPL13A, SMN1, SPECC1L,
NUDC, LIN52, YWHAG, STX1A, SREBF2, DENND1B, DMAC2, KCTD5, ICAM1, SNX9, MID2, FBXW4, LPAR3, PRKAR1B, RPS6KA1, RPS6KA2, ATIC, DAZAP1, PDIA6, PLEKHA2, CCNI, UTRN, JCAD, GNG5B, CSNK1E,
KDM4B, EEF1A1, HIPK2, ROBO2, TIMMDC1, SERINC5, ATP13A1, KDM6A, PHKB, MTCL1, ERBB2, SDC4, CDCA5, CD99L2, RCN1, SEPHS1, RPL37AP8, RERE, SLC43A1, GTF2IRD2, VCP, PDK1, NUP188, RREB1, ETFA,
PDCD11, GRB10, PSAP, PRKCZ, PAX3, EEF1A1P5, DCTD, PDIA5, FLNB, DGCR2, SPATS2, UBE2K, RPLP0, LAMA3, RPS6, GRAMD1B, ESRP1, RPS11, AARS1, RPLP0P6, ST13P4, LSM14A, ATF7IP, ANXA6, CBS,
NAIP, SCNN1A, NRIP1, FBL, DDX42, GTF2IRD2B, PIK3C2B, N4BP2L2, KLHDC4, SND1, HNRNPCL1, RBM26, RAB6C, MTA1, EPB41, PTPRS, RPL37A, KRABD5, DNAJC11, NIBAN2, CTBP1, TPM4, PDXK, HNRNPCL4, TKT,
FADS2, LRP5, CNP, GSE1, MYO9B, DHCR24, RASSF3, MLLT3, MORC2, STK11, CECR2, THEMIS2, PABPC1L, LONP1, ENO1, PTPA, PCSK5, XPO7, ARSG, SLC35F2, GANAB, GALNT2, QSOX1, GLT1D1, HNRNPH3,
GRHPR, RAD23B, PPP6R2, YARS1, SMN2, ECHDC3, RPS3, CRKL, PRKD1, ST13, KIAA0319L, FLNA, ABCC1, EIF4A2, NQO2, NFATC3, SEL1L3, WWC2, FNDC3B, FBXL17, PIK3CD, NPHP4, XPO6, MYCBP2, GRHL2,
ACAD10, ME1, RAB6D, TXN2, TOM1L2, ZFAND3, ARF3, RAB6A, YPEL2, FBXO25, SLC9D1, HSPA4, APEX1, MAN1B1, POLR2E, KANK2, SYNCRIP, ASPH, CAPRIN1, ST13P5, CMTM7, SEC13, SANBR, TRIM25, FLI1,
FADS1, HNRNPC, NES, EIF3I
